# flat

Organism: Homo sapiens
Source: Harmonizome dataset GeneRIF Biological Term Annotations
Set type: biological term
Association: gene-biological term associations from literature-supported statements describing functions of genes
Measurement: association by literature curation

Genes (18):
- CBS (cystathionine beta-synthase)
- CDKN2A (cyclin dependent kinase inhibitor 2A)
- CNNM2 (cyclin and CBS domain divalent metal cation transport mediator 2)
- FAAH (fatty acid amide hydrolase)
- FGFR3 (fibroblast growth factor receptor 3)
- GATA3 (GATA binding protein 3)
- IAPP (islet amyloid polypeptide)
- MKI67 (marker of proliferation Ki-67)
- MUC1 (mucin 1, cell surface associated)
- MUC2 (mucin 2, oligomeric mucus/gel-forming)
- OTOG (otogelin)
- OTOGL (otogelin like)
- PAX2 (paired box 2)
- PAX8 (paired box 8)
- SPTB (spectrin beta, erythrocytic)
- TERT (telomerase reverse transcriptase)
- XRCC3 (X-ray repair cross complementing 3)
- XRCC5 (X-ray repair cross complementing 5)
